ZNF557 (Homo sapiens): relations recorded in curated interaction databases

ZNF557 interacts with ARHGAP24 (BioGRID) [PMID 36168627]; ATXN1 (IntAct) [PMID 32814053]; CCDC125 (IntAct/BioGRID) [PMID 32296183]; CCNDBP1 (IntAct/BioGRID) [PMID 32296183]; CEP70 (IntAct/BioGRID) [PMID 21516116]; CRK (IntAct/BioGRID) [PMID 25814554]; CUL3 (BioGRID) [PMID 35563538]; GOLGA6L9 (IntAct/BioGRID) [PMID 32296183]; HNF4A (BIND) [PMID 14988562]; HTT (IntAct) [PMID 32814053]; MTUS2 (IntAct/BioGRID) [PMID 21516116, 32296183]; NSD3 (BioGRID) [PMID 23455924]; PRMT6 (BioGRID) [PMID 23455924]; SMAD9 (BIND/IntAct/BioGRID/HPRD) [PMID 15231748]; SMYD3 (BioGRID) [PMID 23455924]; SNCA (IntAct) [PMID 32814053]; STAT3 (IntAct/BioGRID) [PMID 25814554]; STX1A (IntAct/BioGRID) [PMID 32296183]; SUV39H1 (BioGRID) [PMID 23455924]; SUV39H2 (IntAct/BioGRID) [PMID 23455924]; TRIM28 (BioGRID) [PMID 33961781].